Gene list: CCDC86
Species: Homo sapiens
Database: Harmonizome dataset Pathway Commons Protein-Protein Interactions
Description: coiled-coil domain containing 86.  (NCBI Entrez Gene Database, 79080)
Link: http://www.ncbi.nlm.nih.gov/gene/79080
Set type: interacting protein
Association: protein-protein associations from low-throughput or high-throughput protein-protein interaction data
Measurement: association by data aggregation

Genes (537):
ACOT9 ADD3 AGBL1 AIFM1 AIMP1 AIMP2 AKAP1 AKAP8 ALYREF ANXA2 ASF1A ASPH ATAD3A ATIC ATP5F1A ATP5F1C ATP5F1D ATP5PB ATP5PD AURKB BCAS2 BCLAF1 BMS1 BRIX1 BYSL
C19orf53 C1QBP CAPRIN1 CAVIN1 CAVIN3 CCAR1 CCDC137 CCDC59 CCT2 CCT3 CCT4 CCT5 CCT6A CCT7 CCT8 CDC42 CDC5L CDK2AP1 CENPV CHCHD1 CHLSN CHTOP CIRBP CKAP4 CNBP
CNP CPSF1 CPSF2 CPSF6 CPSF7 CPT1A CSDE1 CSTF3 CTCF DAP3 DARS1 DAZAP1 DDB1 DDB2 DDOST DDRGK1 DDX1 DDX17 DDX18 DDX21 DDX23 DDX27 DDX28 DDX3X DDX47
DDX5 DDX50 DDX54 DDX56 DDX6 DHCR24 DHX15 DHX16 DHX9 DKC1 DLST DNAJC13 DNAJC9 DPY30 DRG1 DUS3L EBNA1BP2 EEF1B2 EEF1D EEF1G EFTUD2 EIF2S1 EIF2S3 EIF3A EIF3B
EIF3C EIF3D EIF3E EIF3F EIF3G EIF3H EIF3I EIF3K EIF3L EIF3M EIF4B EIF4G1 EIF4H ELAVL1 EMG1 EPB41L1 EPB41L2 EPB41L5 EPRS1 ESF1 ESYT1 ESYT2 EWSR1 EXOSC1 EXOSC10
EXOSC2 EXOSC4 EXOSC5 EXOSC6 EXOSC7 EXOSC9 FAM120A FAR1 FARP1 FASTKD2 FBL FGFBP1 FIP1L1 FMR1 FTSJ3 FUBP1 FUBP3 FUS FXR1 G3BP1 G3BP2 GAR1 GEMIN5 GNL2 GNL3
GPATCH4 GRWD1 GTF2I GTF3C1 GTF3C2 GTF3C4 GTF3C5 GTPBP10 H1-0 H1-1 H1-10 H1-2 H1-4 H1-5 H4C6 HACD3 HADHA HADHB HARS2 HDLBP HEXIM1 HMGB1 HMGB2 HMGB3 HNRNPA0
HNRNPA1 HNRNPA2B1 HNRNPA3 HNRNPAB HNRNPC HNRNPD HNRNPDL HNRNPF HNRNPH1 HNRNPK HNRNPL HNRNPM HNRNPR HNRNPU HNRNPUL2 HP1BP3 HPSE HSD17B4 HSPA1B HSPA8 HSPA9 IARS1 IFI16 IGF2BP1 IGF2BP2
IGF2BP3 ILF2 ILF3 IMP3 IMPDH2 IQGAP1 KARS1 KCTD12 KHDRBS1 KHSRP KIFC1 KPNA2 KPNB1 KRR1 LAMA5 LARP1 LARP4 LARS1 LIG3 LIN28B LLPH LRPPRC LRRC59 LUC7L LYAR
LYZ MAGT1 MARK2 MARS1 MATR3 MCM3 MCM5 ME2 METTL17 MICU1 MICU2 MOGS MPG MPHOSPH10 MRM1 MRPL12 MRPL15 MRPL18 MRPL40 MRPL41 MRPL48 MRPL9 MRPS12 MRPS14 MRPS15
MRPS16 MRPS17 MRPS18B MRPS2 MRPS23 MRPS26 MRPS27 MRPS28 MRPS31 MRPS34 MRPS35 MRPS7 MRPS9 MSH2 MSH3 MTDH MTFMT MTREX MYBBP1A NAA38 NAP1L1 NARS1 NAT10 NCAPD3 NELFE
NIPSNAP1 NOA1 NOC2L NOC3L NOC4L NOLC1 NOM1 NONO NOP10 NOP14 NOP16 NOP2 NOP53 NOP56 NOP9 NPM1 NRF1 NSUN2 NUCLEOLIN NUDT21 NUSAP1 NXF1 PABPC1 PABPN1 PARP1
PARP2 PCBP1 PDCD11 PEG10 PES1 PHF5A PKP3 PLCD3 PLK1 PLRG1 PNO1 PNPLA6 POLD1 POLG2 POLR1A POLR1C POLR1G POLR2A POLR2B POLR2C POLR2E POLR2I POLR3A POLR3B POLR3C
POLR3D POLRMT POP1 PPP1CA PPP1R10 PRKDC PRKRA PRMT1 PRP4K PRPF19 PRPF3 PRPF4 PRPF6 PRPF8 PRRC2C PTBP1 PTCD3 PTRH2 PUF60 PUM3 PUS1 PYCR3 QARS RARS1 RBBP4
RBM14 RBM15 RBM17 RBM19 RBM26 RBM3 RBM34 RBM39 RBM42 RBMX RECQL RFC1 RFC2 RFC4 RPA1 RPA2 RPA3 RPL10 RPL15 RPL17 RPL18 RPL19 RPL21 RPL22 RPL23
RPL23A RPL24 RPL26 RPL26L1 RPL27 RPL27A RPL3 RPL31 RPL32 RPL35 RPL36 RPL36A RPL38 RPL4 RPL5 RPL6 RPL7 RPL7A RPL8 RPLP1 RPLP2 RPN1 RPS10 RPS11 RPS12
RPS13 RPS14 RPS15 RPS15A RPS17 RPS18 RPS2 RPS23 RPS24 RPS25 RPS26 RPS27 RPS28 RPS29 RPS3 RPS3A RPS4X RPS6 RPS7 RPS8 RPS9 RPSA RRP12 RRP15 RRP1B
RRS1 RSL1D1 RTCA RTCB RTRAF SART1 SDAD1 SERBP1 SF3B1 SF3B2 SF3B3 SF3B4 SF3B5 SFPQ SGPL1 SIRT7 SLC1A3 SLC25A3 SLC27A2 SLC3A2 SLIRP SLTM SND1 SNRNP200 SNRNP70
SNRPA SNRPA1 SNRPB SNRPB2 SNRPC SNRPD1 SNRPD2 SNRPD3 SNRPE SNU13 SON SOX15 SREK1 SRP14 SRP9 SRPK3 SRPRA SRPRB SRRM1 SRRM2 SRSF1 SRSF11 SRSF2 SRSF3 SRSF4
SRSF5 SRSF6 SRSF7 SSBP1 SSR4 STAU1 STRAP SUB1 SYNCRIP SYNE1 TAF15 TARDBP TARS2 TCP1 TECR TFAM TFB2M THBS1 THRAP3 TIAL1 TJP1 TMEM109 TOP1 TOX4 TRIM28
TRMT112 TRMT6 TRMT61A TSLIG3B TSR1 TUBA4A TUBB TUFM U2AF1 U2AF2 U2SURP UBA52 UBC UFL1 USP10 USP39 USP7 UTP14A UTP23 UTP3 XPA XRCC1 XRCC5 XRCC6 XRN2
YBX1 YBX3 ZC2HC1A ZC3H11A ZC3H15 ZC3H4 ZC3HAV1 ZCCHC3 ZFP91 ZFR ZNF326 ZNF787
